Gene set: GOMF_3_5_RNA_HELICASE_ACTIVITY
Species: Homo sapiens
Database: MSigDB 2026.2.Hs, GO molecular function
Description: 3'-5' RNA helicase activity
Exact source: GO:0034458

Members (8):
- AQR (aquarius intron-binding spliceosomal factor)
- DHX38 (DEAH-box helicase 38)
- DHX40 (DEAH-box helicase 40)
- DHX9 (DExH-box helicase 9)
- HELZ2 (helicase with zinc finger 2)
- SKIC2 (SKI2 subunit of superkiller complex)
- SUPV3L1 (Suv3 like RNA helicase)
- YTHDC2 (YTH N6-methyladenosine RNA binding protein C2)
